Pathway Commons Protein-Protein Interactions
Organism: Homo sapiens
Source: Harmonizome
Protein-protein interactions from low-throughput or high-throughput studies aggregated by Pathway Commons from the following databases: Reactome, NCI Pathways, PhosphoSite, HumanCyc, HPRD, PANTHER, DIP, BioGRID, IntAct, BIND, Transfac, MiRTarBase, Drugbank, Recon X, Comparative Toxicogenomics Database, and KEGG

C20orf195: CALCOCO2, CCDC85B, PDLIM7, ZNRD2, TRAF2
  chromosome 20 open reading frame 195.  (NCBI Entrez Gene Database, 79025)
EMB: EP300, UBC
  embigin. This gene encodes a transmembrane glycoprotein that is a member of the immunoglobulin superfamily. The encoded protein may be involved in cell growth and development by mediating interactions between the cell and extracellular matrix. A pseudogene of this gene is found on chromosome 1. [provided by RefSeq, Jan 2009] (NCBI Entrez Gene Database, 133418)
ERP27: PDIA3, UBQLN4
  endoplasmic reticulum protein 27. ERP27 is a noncatalytic member of the protein disulfide isomerase (PDI; see MIM 608012) family of endoplasmic reticulum (ER) proteins (Alanen et al., 2006 [PubMed 16940051]).[supplied by OMIM, Mar 2008] (NCBI Entrez Gene Database, 121506)
AK7: UBC
  adenylate kinase 7.  (NCBI Entrez Gene Database, 122481)
SP8: HEYL, ZNF273, ZNF519
  Sp8 transcription factor. The protein encoded by this gene is an SP family transcription factor that in mouse has been shown to be essential for proper limb development. Two transcript variants encoding different isoforms have been found for this gene. [provided by RefSeq, Jun 2011] (NCBI Entrez Gene Database, 221833)
NCR2: TYROBP
  natural cytotoxicity triggering receptor 2.  (NCBI Entrez Gene Database, 9436)
LRRIQ3: LYN, NRF1
  leucine-rich repeats and IQ motif containing 3.  (NCBI Entrez Gene Database, 127255)
NPFFR1: NPFF
  neuropeptide FF receptor 1.  (NCBI Entrez Gene Database, 64106)
RHBDD1: FBXO25, UBC
  rhomboid domain containing 1.  (NCBI Entrez Gene Database, 84236)
SLC1A4: ERVW-1, MAX, MYC, UBC
  solute carrier family 1 (glutamate/neutral amino acid transporter), member 4.  (NCBI Entrez Gene Database, 6509)
TBC1D16: GABARAPL1, HNF4A, MAP1LC3A
  TBC1 domain family, member 16.  (NCBI Entrez Gene Database, 125058)
GIMAP8: APP, LRRK2
  GTPase, IMAP family member 8. This gene encodes a protein belonging to the GTP-binding superfamily and to the immuno-associated nucleotide (IAN) subfamily of nucleotide-binding proteins. In humans, the IAN subfamily genes are located in a cluster at 7q36.1. [provided by RefSeq, Jul 2008] (NCBI Entrez Gene Database, 155038)
LCT: CANX, GCG, GHRL, HSPA5, SRC
  lactase. The protein encoded by this gene belongs to the family 1 of glycosyl hydrolases. The protein is integral to plasma membrane and has both phlorizin hydrolase activity and lactase activity. [provided by RefSeq, Jul 2008] (NCBI Entrez Gene Database, 3938)
TPK1: PARP2
  thiamin pyrophosphokinase 1. This gene encodes a protein, that exists as a homodimer, which catalyzes the conversion of thiamine to thiamine pyrophosphate. Alternate transcriptional splice variants, encoding different isoforms, have been characterized. [provided by RefSeq, Jul 2008] (NCBI Entrez Gene Database, 27010)
RXFP4: KNG1, RLN3
  relaxin/insulin-like family peptide receptor 4. GPR100 is a member of the rhodopsin family of G protein-coupled receptors (GPRs) (Fredriksson et al., 2003 [PubMed 14623098]).[supplied by OMIM, Mar 2008] (NCBI Entrez Gene Database, 339403)
SLC30A3: AP3B1, AP3D1, AP3S1
  solute carrier family 30 (zinc transporter), member 3.  (NCBI Entrez Gene Database, 7781)
EVI2A: APP, RNF114, RORC, UBC
  ecotropic viral integration site 2A.  (NCBI Entrez Gene Database, 2123)
APOBEC2: APOBEC1
  apolipoprotein B mRNA editing enzyme, catalytic polypeptide-like 2.  (NCBI Entrez Gene Database, 10930)
MYOM3: AMOT, ASH2L
  myomesin 3.  (NCBI Entrez Gene Database, 127294)
FKBP11: MAX, MYC, RELA, RNF2, TAF1
  FK506 binding protein 11, 19 kDa. FKBP11 belongs to the FKBP family of peptidyl-prolyl cis/trans isomerases, which catalyze the folding of proline-containing polypeptides. The peptidyl-prolyl isomerase activity of FKBP proteins is inhibited by the immunosuppressant compounds FK506 and rapamycin (Rulten et al., 2006 [PubMed 16596453]).[supplied by OMIM, Mar 2008] (NCBI Entrez Gene Database, 51303)
OGFOD2: EEF1G, HNF4A, KAT5, UBC
  2-oxoglutarate and iron-dependent oxygenase domain containing 2.  (NCBI Entrez Gene Database, 79676)
SNX32: NRF1, SNX1, SNX30, UBC
  sorting nexin 32.  (NCBI Entrez Gene Database, 254122)
NME9: SUMO4
  NME/NM23 family member 9.  (NCBI Entrez Gene Database, 347736)
EGR4: NFATC2
  early growth response 4.  (NCBI Entrez Gene Database, 1961)
GUCY2C: GUCA2A, NHERF4, PDZK1, SRC
  guanylate cyclase 2C.  (NCBI Entrez Gene Database, 2984)
STK32C: RMC1, GRB2, HSP90AA1, HSP90AB1, RPRM, UBC
  serine/threonine kinase 32C. The protein encoded by this gene is a member of the serine/threonine protein kinase family. The specific function of this kinase is not known. [provided by RefSeq, Jul 2008] (NCBI Entrez Gene Database, 282974)
YPEL5: ELAVL1, ONECUT1, SOX2, UBC
  yippee-like 5 (Drosophila).  (NCBI Entrez Gene Database, 51646)
GSC: FOXA2, SMAD1, SMAD2, SMAD3
  goosecoid homeobox. This gene encodes a member of the bicoid subfamily of the paired (PRD) homeobox family of proteins. The encoded protein acts as a transcription factor and may be autoregulatory. A similar protein in mice plays a role in craniofacial and rib cage development during embryogenesis. [provided by RefSeq, Jul 2008] (NCBI Entrez Gene Database, 145258)
RGMB: MAP3K7, SMAD5, SMAD9, TAB1, TAB2
  repulsive guidance molecule family member b. RGMB is a glycosylphosphatidylinositol (GPI)-anchored member of the repulsive guidance molecule family (see RGMA, MIM 607362) and contributes to the patterning of the developing nervous system (Samad et al., 2005 [PubMed 15671031]).[supplied by OMIM, Apr 2009] (NCBI Entrez Gene Database, 285704)
TMEM216: ELAVL1, HNF4A, MCM3AP
  transmembrane protein 216. This locus encodes a transmembrane domain-containing protein. Mutations at this locus have been associated with Meckel-Gruber Syndrome Type 2, and Joubert Syndrome 2, also known as Cerebello-oculorenal Syndrome 2. [provided by RefSeq, Aug 2010] (NCBI Entrez Gene Database, 51259)
